# Plasmacytoid dendritic cell(pDC), Lung, Lung Adenocarcinoma

Organism: Homo sapiens
Source: CellMarker 2.0
Tissue: Lung
Condition: Lung Adenocarcinoma

Marker genes (4):
- LILRA4 (leukocyte immunoglobulin like receptor A4): experiment (PMID 34663877)
- JCHAIN (joining chain of multimeric IgA and IgM): experiment (PMID 34663877)
- IL3RA (interleukin 3 receptor subunit alpha): experiment (PMID 34663877)
- CLEC4C (C-type lectin domain family 4 member C): experiment (PMID 34663877)

Cell Ontology: CL:0000784
Papers: Single-cell RNA sequencing reveals distinct tumor microenvironmental patterns in lung adenocarcinoma. Oncogene 2021 (PMID 34663877)
